Organism: Homo sapiens
Source: Harmonizome dataset TISSUES Text-mining Tissue Protein Expression Evidence Scores
Set type: tissue
Association: protein-tissue associations from automated text-mining of biomedical literature
Measurement: association by text-mining

Genes (149):
- MAST4 (microtubule associated serine/threonine kinase family member 4)
- TUBA1A (tubulin alpha 1a)
- DNAH10 (dynein axonemal heavy chain 10)
- CC2D2A (coiled-coil and C2 domain containing 2A)
- USP9X (ubiquitin specific peptidase 9 X-linked)
- PIGY (phosphatidylinositol glycan anchor biosynthesis class Y)
- B9D2 (B9 domain containing 2)
- MKS1 (MKS transition zone complex subunit 1)
- RPL35 (ribosomal protein L35)
- MAST3 (microtubule associated serine/threonine kinase 3)
- SDHAF3 (succinate dehydrogenase complex assembly factor 3)
- B9D1 (B9 domain containing 1)
- CALM2 (calmodulin 2)
- CALM1 (calmodulin 1)
- RHO (rhodopsin)
- CALM3 (calmodulin 3)
- AACS (acetoacetyl-CoA synthetase)
- COX15 (cytochrome c oxidase assembly factor COX15)
- TPI1 (triosephosphate isomerase 1)
- OR5AC2 (olfactory receptor family 5 subfamily AC member 2)
- GMPR2 (guanosine monophosphate reductase 2)
- RSPH1 (radial spoke head component 1)
- RPS7 (ribosomal protein S7)
- NLRC4 (NLR family CARD domain containing 4)
- GAPDH (glyceraldehyde-3-phosphate dehydrogenase)
- ADCY2 (adenylate cyclase 2)
- EEF1A1 (eukaryotic translation elongation factor 1 alpha 1)
- PAICS (phosphoribosylaminoimidazole carboxylase and phosphoribosylaminoimidazolesuccinocarboxamide synthase)
- ZRANB2 (zinc finger RANBP2-type containing 2)
- GLYATL1 (glycine-N-acyltransferase like 1)
- CETN1 (centrin 1)
- TMEM67 (transmembrane protein 67)
- TLR5 (toll like receptor 5)
- RPL3 (ribosomal protein L3)
- UNC119 (unc-119 lipid binding chaperone)
- ACER3 (alkaline ceramidase 3)
- ERH (ERH mRNA splicing and mitosis factor)
- CLEC3A (C-type lectin domain family 3 member A)
- CLEC2B (C-type lectin domain family 2 member B)
- CLEC10A (C-type lectin domain containing 10A)
- MMP11 (matrix metallopeptidase 11)
- HSP90AA1 (heat shock protein 90 alpha family class A member 1)
- MMAA (metabolism of cobalamin associated A)
- LAP3 (leucine aminopeptidase 3)
- PGD (phosphogluconate dehydrogenase)
- STAG2 (STAG2 cohesin complex component)
- EXOC3 (exocyst complex component 3)
- HMBS (hydroxymethylbilane synthase)
- CD177 (CD177 molecule)
- OFD1 (OFD1 centriole and centriolar satellite protein)
- SLA (Src like adaptor)
- INF2 (inverted formin 2)
- AHI1 (Abelson helper integration site 1)
- FCF1 (FCF1 rRNA-processing protein)
- EVPL (envoplakin)
- KRT84 (keratin 84)
- PKD2L1 (polycystin 2 like 1, transient receptor potential cation channel)
- TCN2 (transcobalamin 2)
- MORF4 (mortality factor 4 (pseudogene))
- CAT (catalase)
- NFYB (nuclear transcription factor Y subunit beta)
- SAMM50 (SAMM50 sorting and assembly machinery component)
- COQ9 (coenzyme Q9)
- TRIM63 (tripartite motif containing 63)
- DNAH12 (dynein axonemal heavy chain 12)
- DNAH14 (dynein axonemal heavy chain 14)
- FUCA1 (alpha-L-fucosidase 1)
- EEF1A1P6 (eukaryotic translation elongation factor 1 alpha 1 pseudogene 6)
- RBBP9 (RB binding protein 9, serine hydrolase)
- HAP1 (huntingtin associated protein 1)
- RPGRIP1L (RPGRIP1 like)
- GDA (guanine deaminase)
- DNAH5 (dynein axonemal heavy chain 5)
- MTR (5-methyltetrahydrofolate-homocysteine methyltransferase)
- VPS72 (vacuolar protein sorting 72 homolog)
- TRIM24 (tripartite motif containing 24)
- TNKS (tankyrase)
- DYNLL1 (dynein light chain LC8-type 1)
- TUBB (tubulin beta class I)
- FRY (FRY microtubule binding protein)
- PARVA (parvin alpha)
- MMUT (methylmalonyl-CoA mutase)
- AGO1 (argonaute RISC component 1)
- NFIC (nuclear factor I C)
- NFIX (nuclear factor I X)
- KHDRBS3 (KH RNA binding domain containing, signal transduction associated 3)
- TRPM5 (transient receptor potential cation channel subfamily M member 5)
- SOD2 (superoxide dismutase 2)
- DNAH9 (dynein axonemal heavy chain 9)
- UMPS (uridine monophosphate synthetase)
- TDG (thymine DNA glycosylase)
- CNTLN (centlein)
- ADSS2 (adenylosuccinate synthase 2)
- DYNC1H1 (dynein cytoplasmic 1 heavy chain 1)
- CRHBP (corticotropin releasing hormone binding protein)
- IGHV1-2 (immunoglobulin heavy variable 1-2)
- GDF6 (growth differentiation factor 6)
- LIM2 (lens intrinsic membrane protein 2)
- ABHD14A (abhydrolase domain containing 14A)
- ME2 (malic enzyme 2)
- CAND2 (cullin associated and neddylation dissociated 2 (putative))
- ZFYVE9 (zinc finger FYVE-type containing 9)
- ENGASE (endo-beta-N-acetylglucosaminidase)
- PRKD3 (protein kinase D3)
- WIPF2 (WAS/WASL interacting protein family member 2)
- ALAS2 (5'-aminolevulinate synthase 2)
- MDH2 (malate dehydrogenase 2)
- ME1 (malic enzyme 1)
- GET4 (guided entry of tail-anchored proteins factor 4)
- MDH1 (malate dehydrogenase 1)
- PPP3R1 (protein phosphatase 3 regulatory subunit B, alpha)
- MCHR1 (melanin concentrating hormone receptor 1)
- MGLL (monoglyceride lipase)
- DNM1L (dynamin 1L)
- ME3 (malic enzyme 3)
- TFR2 (transferrin receptor 2)
- MTA1 (metastasis associated 1)
- MICB (MHC class I polypeptide-related sequence B)
- LMX1B (LIM homeobox transcription factor 1 beta)
- MPV17 (mitochondrial inner membrane protein MPV17)
- GK (glycerol kinase)
- SDHD (succinate dehydrogenase complex subunit D)
- DHX9 (DExH-box helicase 9)
- RPS10 (ribosomal protein S10)
- ALAS1 (5'-aminolevulinate synthase 1)
- HGS (hepatocyte growth factor-regulated tyrosine kinase substrate)
- PEPD (peptidase D)
- FXN (frataxin)
- DECR1 (2,4-dienoyl-CoA reductase 1)
- CSN1S1 (casein alpha s1)
- DHFR (dihydrofolate reductase)
- TYMS (thymidylate synthetase)
- SERPINA2 (serpin family A member 2 (gene/pseudogene))
- CYP20A1 (cytochrome P450 family 20 subfamily A member 1)
- CILK1 (ciliogenesis associated kinase 1)
- TCF4 (transcription factor 4)
- ALB (albumin)
- CASP8 (caspase 8)
- PHB1 (prohibitin 1)
- FES (FES proto-oncogene, tyrosine kinase)
- CASK (calcium/calmodulin dependent serine protein kinase)
- KLHL27 (kelch like family member 27)
- FECH (ferrochelatase)
- HSPA9 (heat shock protein family A (Hsp70) member 9)
- RGMA (repulsive guidance molecule BMP co-receptor a)
- HSPD1 (heat shock protein family D (Hsp60) member 1)
- SERPINE2 (serpin family E member 2)
- CDIPT (CDP-diacylglycerol--inositol 3-phosphatidyltransferase)
- LAMP2 (lysosome associated membrane protein 2)

Gene list: flagellate
A flagellate protozoan or alga. (BRENDA Tissue and Enzyme Source Ontology, BTO_0000464)
